loose mitotic furrow early emb WBPhenotype:0001131
Caenorhabditis elegans, WormEnrichr library Phenotypes WormBase 2018

Set type: genes associated with a phenotype

Genes (10):
dao-5, klp-10, klp-18, mbk-2, mfap-1, rga-3, rsa-1, spd-5, taf-5, tbg-1
